Organism: Xenopus tropicalis
Source: Alliance of Genome Resources disease annotations
Evidence codes: IEA electronic annotation

Associated genes (2):
- abcc9 (ATP binding cassette subfamily C member 9): implicated via orthology, IEA based on ABCC9 (Hsa), Abcc9 (Mmu), abcc9 (Dre)
- kcnj8 (potassium inwardly rectifying channel subfamily J member 8): implicated via orthology, IEA based on Kcnj8 (Mmu), kcnj8 (Dre)

Disease: hypertrichotic osteochondrodysplasia Cantu type
An osteochondrodysplasia that is characterized by congenital hypertrichosis, neonatal macrosomia, and cardiomegaly.
Identifier: DOID:0060569
Synonyms: Cantu syndrome; hypertrichosis-osteochondrodysplasia-cardiomegaly syndrome; hypertrichotic osteochondrodysplasia
Parent terms: is a osteochondrodysplasia; is a hypertrichosis; is a Cardiomegaly
